Set: TG(20:0/20:2n6/22:2(13Z,16Z))
Species: Homo sapiens
Database: Harmonizome dataset HMDB Metabolites of Enzymes
Link: http://www.hmdb.ca/metabolites/HMDB45935
Set type: metabolite
Association: protein-metabolite associations by manual literature curation
Measurement: association by literature curation

Genes (34):
APOA1, APOA4, APOA5, APOB, APOC3, APOE, CD36, CEL, CES1, CETP, CPT1A, CPT1B, CPT2, DGAT1, DGAT2, LIPA, LIPC, LIPE, LIPF, LIPG, LPL, MGLL, MOGAT1, MOGAT2, MOGAT3,
MTTP, P4HB, PLB1, PNLIP, PNLIPRP1, PNLIPRP2, PNPLA3, PNPLA4, SLC27A1
